microRNA set: SUMOylation of transcription cofactors
Species: Homo sapiens
Database: miEAA, miRPathDB Reactome mature

microRNAs (18):
- hsa-miR-1203
- hsa-miR-1296-3p
- hsa-miR-149-5p
- hsa-miR-15b-5p
- hsa-miR-200b-3p
- hsa-miR-200c-3p
- hsa-miR-218-5p
- hsa-miR-222-3p
- hsa-miR-296-3p
- hsa-miR-325
- hsa-miR-376c-3p
- hsa-miR-4707-3p
- hsa-miR-598-3p
- hsa-miR-628-3p
- hsa-miR-6820-5p
- hsa-miR-7108-3p
- hsa-miR-92a-3p
- hsa-miR-934
